Organism: Schizosaccharomyces pombe
Source: PomBase single-locus phenotype annotations

Genes whose perturbation gives this phenotype (14):
- aal1 (ncRNA): aal1+ (wild_type, Overexpression, Other) PMID:39358553
- cpc2 (40S ribosomal protein RACK1): cpc2delta (deletion, cell growth assay) PMID:12972434
- int6 (translation initiation factor): int6delta (deletion, Substance quantification) PMID:11071923
- pmt1 (DNA methyltransferase): pmt1delta (deletion, transcript expression level) PMID:30715423
- psk1 (serine/threonine protein kinase S6K family Psk1): psk1delta (deletion, Substance quantification) PMID:31833215
- puf2 (pumilio family RNA-binding protein Puf2): puf2(1-592) (partial_amino_acid_deletion, Overexpression, Western blot assay) PMID:32071154
- rpl2802 (60S ribosomal protein uL15): rpl2802delta (deletion, Other) PMID:38295128
- rpl502 (60S ribosomal protein L5): rpl502delta (deletion, Other) PMID:38295128
- rps23 (40S ribosomal protein uS12): rps23delta (deletion, Other) PMID:38295128
- sum1 (translation initiation factor eIF3i): sum1-ts (fusion_or_chimera, Not assayed or wild type, Other) PMID:12006658
- sum3 (translation initiation RNA helicase Sum3): ded1-1D5 (unknown, Not assayed or wild type, gel electrophoresis) PMID:10725227
- tif1 (translation initiation factor eIF4A Tif1): tif1-d3 (unknown, Overexpression, Particle size and count assay) PMID:10462529
- tif308 (translation initiation factor eIF3h (p40)): tif308delta (deletion, gel electrophoresis) PMID:19061185
- tor2 (TORC1 serine/threonine protein kinase Tor2): tor2-L2048S (amino_acid_mutation, Not assayed or wild type, Substance quantification) PMID:31833215

Phenotype: decreased cytoplasmic translation
A cellular process phenotype observed in the vegetative growth phase of the life cycle in which the occurrence of translation in the cytoplasm is decreased.
Identifier: FYPO:0007317
Synonyms: decreased cytoplasmic translation during vegetative growth; reduced cytoplasmic translation
Parent terms: is a decreased translation; is a abnormal cytoplasmic translation
